Relations of Homo sapiens SEC24C in curated interaction databases, through Pathway Commons

SEC24C interacts with AAGAB (IntAct) [PMID 28877994]; AAK1 (IntAct) [PMID 28877994]; AAR2 (BioGRID) [PMID 28515276]; AASDHPPT (IntAct) [PMID 28877994]; ABLIM1 (IntAct) [PMID 28877994]; ACAA1 (IntAct) [PMID 28877994]; ACAT1 (IntAct) [PMID 28877994]; ACLY (IntAct) [PMID 28877994]; ACTC1 (IntAct) [PMID 28877994]; ACTG1 (IntAct) [PMID 28877994]; ACTL8 (IntAct) [PMID 28877994]; ACTN1 (IntAct) [PMID 28877994]; ACTN4 (IntAct) [PMID 28877994]; ACTR1A (IntAct) [PMID 28877994]; ACTR2 (IntAct) [PMID 28877994]; ACTR3 (IntAct) [PMID 28877994]; ADA (IntAct) [PMID 28877994]; ADD1 (IntAct) [PMID 28877994]; ADD3 (IntAct) [PMID 28877994]; ADRM1 (IntAct) [PMID 28877994]; AGO2 (IntAct) [PMID 28877994]; AHCY (IntAct) [PMID 28877994]; AHCYL1 (BioGRID) [PMID 22939629]; AHNAK (IntAct) [PMID 28877994]; AHSA1 (IntAct) [PMID 28877994].
SEC24C interacts with AIMP1 (IntAct) [PMID 28877994]; AIMP2 (IntAct) [PMID 28877994]; ALDOA (IntAct) [PMID 28877994]; ALPG (IntAct) [PMID 28877994]; ALPI (IntAct) [PMID 28877994]; ALYREF (BioGRID) [PMID 35831314]; ANXA2 (IntAct) [PMID 28877994]; ANXA7 (IntAct) [PMID 28877994]; AP1B1 (IntAct) [PMID 28877994]; AP1G1 (IntAct) [PMID 28877994]; AP1M1 (IntAct) [PMID 28877994]; AP1M2 (IntAct) [PMID 28877994]; AP2A1 (IntAct) [PMID 28877994]; AP2A2 (IntAct) [PMID 28877994]; AP2B1 (IntAct/BioGRID) [PMID 22863883, 28877994]; AP2M1 (IntAct) [PMID 28877994]; APOBEC3F (IntAct) [PMID 28877994]; APOE (IntAct) [PMID 28877994]; APP (BioGRID) [PMID 21832049]; ARFGAP1 (IntAct) [PMID 28877994]; ARPC1A (IntAct) [PMID 28877994]; ARPC1B (IntAct) [PMID 28877994]; ARPC2 (IntAct) [PMID 28877994]; ASH2L (IntAct) [PMID 28877994]; ATP1A1 (IntAct) [PMID 28877994].
SEC24C interacts with ATP1B3 (IntAct) [PMID 28877994]; ATP6AP1 (IntAct) [PMID 28877994]; ATP6V0A1 (IntAct) [PMID 28877994]; ATP6V0D1 (IntAct) [PMID 28877994]; ATP6V1A (IntAct) [PMID 28877994]; ATP6V1B2 (BioGRID) [PMID 22863883]; ATP6V1C1 (IntAct) [PMID 28877994]; ATXN2L (IntAct) [PMID 28877994]; AURKA (IntAct) [PMID 28877994]; B3GAT1 (BioGRID) [PMID 34079125]; BAG5 (IntAct) [PMID 28877994]; BASP1 (IntAct) [PMID 28877994]; BIN1 (IntAct) [PMID 28877994]; BMP2K (IntAct) [PMID 28877994]; BOD1L1 (IntAct) [PMID 28877994]; BRCA1 (BioGRID) [PMID 26831064]; BST2 (IntAct) [PMID 28877994]; BUB3 (IntAct) [PMID 28877994]; BZW1 (IntAct) [PMID 28877994]; C10orf88 (IntAct) [PMID 28877994]; C1QBP (IntAct) [PMID 28877994]; C1orf198 (IntAct) [PMID 28877994]; C1orf35 (IntAct) [PMID 28877994]; CADM1 (IntAct) [PMID 28877994]; CALCOCO1 (IntAct) [PMID 28877994].
SEC24C interacts with CALCOCO2 (IntAct) [PMID 28877994]; CALD1 (IntAct) [PMID 28877994]; CALR (IntAct) [PMID 28877994]; CAND1 (IntAct/BioGRID) [PMID 21145461]; CAPRIN1 (IntAct) [PMID 28877994]; CAPZA1 (IntAct) [PMID 28877994]; CAPZA2 (IntAct) [PMID 28877994]; CASK (IntAct) [PMID 28877994]; CCAR2 (IntAct) [PMID 28877994]; CCNF (BioGRID) [PMID 36114006]; CCNY (IntAct) [PMID 28877994]; CCT3 (IntAct) [PMID 28877994]; CCT5 (IntAct) [PMID 28877994]; CCT6A (IntAct) [PMID 28877994]; CCT8 (IntAct) [PMID 28877994]; CD2AP (IntAct/BioGRID) [PMID 26344197, 28877994]; CD55 (IntAct) [PMID 28877994]; CDC42 (IntAct/BioGRID) [PMID 26496610]; CDC5L (IntAct/BioGRID) [PMID 20467437]; CDCA3 (IntAct) [PMID 28877994]; CDH1 (IntAct) [PMID 28877994]; CEBPA (IntAct) [PMID 28877994]; CENPQ (IntAct/BioGRID) [PMID 26496610]; CFL1 (IntAct) [PMID 28877994]; CFTR (IntAct/BioGRID) [PMID 26618866, 36012204].
SEC24C interacts with CGN (IntAct) [PMID 28877994]; CHMP4B (IntAct) [PMID 28877994]; CHORDC1 (IntAct) [PMID 28877994]; CIAO1 (IntAct) [PMID 28877994]; CIAPIN1 (IntAct) [PMID 28877994]; CIC (BioGRID) [PMID 29844126]; CIT (BioGRID) [PMID 31586073]; CKAP4 (IntAct) [PMID 28877994]; CKB (IntAct) [PMID 28877994]; CLDND1 (IntAct) [PMID 28877994]; CLINT1 (IntAct) [PMID 28877994]; CLNS1A (IntAct/BioGRID) [PMID 22939629, 28877994]; CLTA (IntAct) [PMID 28877994]; CLTB (IntAct) [PMID 28877994]; CLTC (IntAct/BioGRID) [PMID 26496610, 28877994]; CLU (IntAct) [PMID 28877994]; CMAS (IntAct) [PMID 28877994]; CNN2 (IntAct) [PMID 28877994]; CNN3 (IntAct) [PMID 28877994]; CNP (IntAct) [PMID 28877994]; CNTN4 (IntAct) [PMID 28877994]; CNTRL (IntAct/BioGRID) [PMID 26638075]; COBL (IntAct) [PMID 28877994]; COBLL1 (IntAct) [PMID 28877994]; COG3 (BioGRID) [PMID 22939629].
SEC24C interacts with COPA (BioGRID) [PMID 22939629]; COPG1 (IntAct) [PMID 28877994]; COPS3 (IntAct) [PMID 28877994]; COPS4 (IntAct) [PMID 28877994]; CORO1B (IntAct) [PMID 28877994]; CORO1C (IntAct) [PMID 28877994]; CPLX1 (BioGRID) [PMID 22939629]; CPNE1 (IntAct) [PMID 28877994]; CPSF3 (IntAct) [PMID 28877994]; CRACD (IntAct) [PMID 28877994]; CRKL (IntAct) [PMID 28877994]; CRMP1 (BioGRID) [PMID 22863883]; CRYAA (BioGRID) [PMID 24453475]; CSDE1 (BioGRID) [PMID 22863883]; CSNK1A1 (IntAct) [PMID 28877994]; CSNK1D (IntAct) [PMID 28877994]; CSNK1G3 (IntAct) [PMID 28877994]; CSNK2A1 (IntAct) [PMID 28877994]; CTNNA1 (IntAct) [PMID 28877994]; CTNNB1 (IntAct/BioGRID) [PMID 27684187, 28877994]; CTNND1 (IntAct) [PMID 28877994]; CTTN (IntAct) [PMID 28877994]; CUL3 (IntAct/BioGRID) [PMID 21145461, 35563538]; CXADR (IntAct) [PMID 28877994]; CXXC1 (IntAct) [PMID 28877994].
SEC24C interacts with CYB5A (BioGRID) [PMID 31536960]; DAB2 (IntAct) [PMID 28877994]; DBN1 (IntAct) [PMID 28877994]; DCAF7 (IntAct) [PMID 28877994]; DCP1A (IntAct) [PMID 28877994]; DCP1B (IntAct) [PMID 28877994]; DCUN1D3 (IntAct) [PMID 28877994]; DDX1 (IntAct) [PMID 28877994]; DDX17 (IntAct) [PMID 28877994]; DDX20 (IntAct) [PMID 28877994]; DDX21 (IntAct) [PMID 28877994]; DDX3X (IntAct) [PMID 28877994]; DDX41 (IntAct) [PMID 28877994]; DDX42 (IntAct) [PMID 28877994]; DDX5 (IntAct) [PMID 28877994]; DDX6 (IntAct) [PMID 28877994]; DENND1A (IntAct) [PMID 28877994]; DHCR7 (IntAct) [PMID 28877994]; DHPS (IntAct) [PMID 28877994]; DHX15 (IntAct) [PMID 28877994]; DICER1 (IntAct) [PMID 28877994]; DLG1 (IntAct) [PMID 28877994]; DLST (IntAct) [PMID 28877994]; DNAJA1 (IntAct) [PMID 28877994]; DNAJA2 (IntAct) [PMID 28877994].
SEC24C interacts with DNAJA3 (IntAct) [PMID 28877994]; DNAJB1 (IntAct) [PMID 28877994]; DNAJB11 (IntAct/BioGRID) [PMID 28877994, 33957083]; DNAJB12 (IntAct) [PMID 28877994]; DNAJB2 (IntAct) [PMID 28877994]; DNAJC4 (BioGRID) [PMID 33957083]; DNAJC5G (BioGRID) [PMID 33957083]; DNAJC7 (BioGRID) [PMID 33957083]; DNMBP (IntAct) [PMID 28877994]; DPP4 (IntAct) [PMID 28877994]; DRG1 (IntAct) [PMID 28877994]; DSG2 (IntAct) [PMID 28877994]; DSP (IntAct) [PMID 28877994]; DTNA (BioGRID) [PMID 22939629]; DYRK1A (BioGRID) [PMID 30979931]; EDC3 (IntAct) [PMID 28877994]; EDC4 (IntAct) [PMID 28877994]; EEF1A1 (IntAct) [PMID 28877994]; EEF1D (IntAct) [PMID 28877994]; EEF1G (IntAct) [PMID 28877994]; EEF2 (IntAct) [PMID 28877994]; EFTUD2 (BioGRID) [PMID 28515276]; EHD1 (IntAct) [PMID 28877994]; EIF2S1 (IntAct) [PMID 28877994]; EIF3A (IntAct) [PMID 28877994].
SEC24C interacts with EIF3B (IntAct) [PMID 28877994]; EIF3D (IntAct) [PMID 28877994]; EIF3G (IntAct) [PMID 28877994]; EIF3H (IntAct) [PMID 28877994]; EIF3I (IntAct) [PMID 28877994]; EIF3J (IntAct) [PMID 28877994]; EIF3M (IntAct) [PMID 28877994]; EIF4A1 (IntAct) [PMID 28877994]; EIF4A3 (IntAct) [PMID 28877994]; EIF4B (IntAct) [PMID 28877994]; EIF4ENIF1 (IntAct) [PMID 28877994]; ELAVL1 (IntAct) [PMID 28877994]; EMD (IntAct) [PMID 28877994]; EML4 (IntAct) [PMID 28877994]; EMP2 (IntAct) [PMID 28877994]; EPB41L1 (IntAct) [PMID 28877994]; EPB41L2 (IntAct) [PMID 28877994]; EPB41L5 (IntAct) [PMID 28877994]; EPCAM (IntAct) [PMID 28877994]; EPN1 (IntAct) [PMID 28877994]; EPN3 (IntAct) [PMID 28877994]; EPRS1 (IntAct) [PMID 28877994]; EPS15 (IntAct) [PMID 28877994]; EPS15L1 (IntAct) [PMID 28877994]; EPS8L2 (IntAct) [PMID 28877994].
SEC24C interacts with EPSTI1 (IntAct) [PMID 28877994]; ERAL1 (IntAct) [PMID 28877994]; ERCC3 (BioGRID) [PMID 35831314]; ERLIN1 (IntAct) [PMID 28877994]; ERLIN2 (IntAct) [PMID 28877994]; ERN1 (IntAct) [PMID 25742138]; ERP44 (IntAct) [PMID 28877994]; ESR2 (BioGRID) [PMID 29509190]; EWSR1 (BioGRID) [PMID 24999758]; EXOSC7 (IntAct) [PMID 28877994]; EXOSC8 (IntAct) [PMID 28877994]; EZR (IntAct) [PMID 28877994]; FAM221A (IntAct) [PMID 28877994]; FAM50A (BioGRID) [PMID 35831314]; FARP1 (IntAct) [PMID 28877994]; FASN (IntAct) [PMID 28877994]; FBXO22 (IntAct) [PMID 28877994]; FBXO7 (IntAct/BioGRID) [PMID 21988832]; FCHO2 (IntAct) [PMID 28877994]; FDFT1 (IntAct) [PMID 28877994]; FH (IntAct) [PMID 28877994]; FLII (IntAct) [PMID 28877994]; FLNA (IntAct) [PMID 28877994]; FLOT1 (IntAct) [PMID 28877994]; FLOT2 (IntAct) [PMID 28877994].
SEC24C interacts with FMNL2 (IntAct) [PMID 28877994]; FMR1 (IntAct) [PMID 28877994]; FN1 (IntAct/BioGRID) [PMID 19738201]; FN3K (IntAct) [PMID 28877994]; FOLR1 (IntAct) [PMID 28877994]; FUS (IntAct) [PMID 28877994]; FXR1 (IntAct) [PMID 28877994]; G3BP1 (IntAct/BioGRID) [PMID 26777405, 28877994]; G3BP2 (IntAct) [PMID 28877994]; GABARAP (IntAct) [PMID 20562859]; GABARAPL1 (IntAct) [PMID 20562859]; GABARAPL2 (IntAct) [PMID 20562859]; GAK (IntAct/BioGRID) [PMID 26496610, 28877994]; GANAB (IntAct) [PMID 28877994]; GAPDH (IntAct) [PMID 28877994]; GDI2 (IntAct) [PMID 28877994]; GEMIN2 (IntAct) [PMID 28877994]; GEMIN4 (IntAct) [PMID 28877994]; GEMIN5 (IntAct) [PMID 28877994]; GEMIN8 (IntAct) [PMID 28877994]; GGH (IntAct) [PMID 28877994]; GGPS1 (BioGRID) [PMID 35831314]; GIPC1 (IntAct) [PMID 28877994]; GJA1 (IntAct) [PMID 28877994]; GLDC (IntAct) [PMID 28877994].
SEC24C interacts with GLG1 (IntAct) [PMID 28877994]; GLRX3 (IntAct) [PMID 28877994]; GMPR2 (BioGRID) [PMID 22863883]; GNA11 (IntAct) [PMID 28877994]; GNA13 (IntAct) [PMID 28877994]; GNAI2 (IntAct) [PMID 28877994]; GNAI3 (IntAct) [PMID 28877994]; GNAQ (IntAct) [PMID 28877994]; GNAS (IntAct) [PMID 28877994]; GNB1 (IntAct) [PMID 28877994]; GNB2 (IntAct) [PMID 28877994]; GNPDA1 (IntAct) [PMID 28877994]; GPC1 (IntAct) [PMID 28877994]; GPC3 (IntAct) [PMID 28877994]; GPRC5A (IntAct) [PMID 28877994]; GPRC5C (IntAct) [PMID 28877994]; GSN (IntAct) [PMID 28877994]; GTF2I (IntAct) [PMID 28877994]; GTSE1 (IntAct/BioGRID) [PMID 26496610]; GULP1 (IntAct) [PMID 28877994]; H1-2 (IntAct) [PMID 28877994]; H1-5 (IntAct) [PMID 28877994]; H2AC4 (IntAct/BioGRID) [PMID 27248496, 30021884]; H2AC8 (IntAct/BioGRID) [PMID 27248496, 30021884]; H4C1 (BioGRID) [PMID 27248496].
SEC24C interacts with H4C11 (BioGRID) [PMID 27248496]; H4C12 (BioGRID) [PMID 27248496]; H4C13 (BioGRID) [PMID 27248496]; H4C14 (BioGRID) [PMID 27248496]; H4C15 (BioGRID) [PMID 27248496]; H4C16 (BioGRID) [PMID 27248496]; H4C2 (BioGRID) [PMID 27248496]; H4C3 (BioGRID) [PMID 27248496]; H4C4 (BioGRID) [PMID 27248496]; H4C5 (BioGRID) [PMID 27248496]; H4C6 (BioGRID) [PMID 27248496]; H4C8 (BioGRID) [PMID 27248496]; H4C9 (BioGRID) [PMID 27248496]; HADHA (IntAct) [PMID 28877994]; HADHB (IntAct) [PMID 28877994]; HCFC1 (IntAct) [PMID 28877994]; HDLBP (IntAct/BioGRID) [PMID 28877994, 36244648]; HELZ (IntAct) [PMID 28877994]; HERC4 (BioGRID) [PMID 35831314]; HIP1 (IntAct) [PMID 28877994]; HLA-A (IntAct) [PMID 28877994]; HNRNPA0 (IntAct) [PMID 28877994]; HNRNPA1 (IntAct) [PMID 28877994]; HNRNPA2B1 (IntAct) [PMID 28877994]; HNRNPA3 (IntAct) [PMID 28877994].
SEC24C interacts with HNRNPAB (IntAct) [PMID 28877994]; HNRNPC (IntAct) [PMID 28877994]; HNRNPD (IntAct) [PMID 28877994]; HNRNPDL (IntAct) [PMID 28877994]; HNRNPF (IntAct) [PMID 28877994]; HNRNPH3 (IntAct) [PMID 28877994]; HNRNPK (IntAct) [PMID 28877994]; HNRNPL (IntAct) [PMID 28877994]; HNRNPM (IntAct) [PMID 28877994]; HSD17B4 (IntAct) [PMID 28877994]; HSDL2 (IntAct) [PMID 28877994]; HSP90AA1 (IntAct) [PMID 28877994]; HSP90AB1 (IntAct) [PMID 28877994]; HSP90B1 (IntAct) [PMID 28877994]; HSPA1A (IntAct) [PMID 28877994]; HSPA1B (IntAct) [PMID 28877994]; HSPA5 (IntAct) [PMID 28877994]; HSPA8 (IntAct/BioGRID) [PMID 22939629, 25036637, 28877994]; HSPA9 (IntAct) [PMID 28877994]; HSPBP1 (IntAct) [PMID 28877994]; HSPD1 (IntAct) [PMID 28877994]; HSPH1 (IntAct) [PMID 28877994]; HYCC1 (IntAct) [PMID 28877994]; IARS1 (IntAct) [PMID 28877994]; IDH1 (IntAct) [PMID 28877994].
SEC24C interacts with IGF2BP1 (IntAct) [PMID 28877994]; IGF2BP2 (IntAct) [PMID 28877994]; IGF2BP3 (IntAct) [PMID 28877994]; ILF2 (IntAct) [PMID 28877994]; ILF3 (BioGRID) [PMID 35831314]; INPP5A (IntAct) [PMID 28877994]; IQGAP1 (IntAct) [PMID 28877994]; ITGA4 (BioGRID) [PMID 22623428]; ITM2B (IntAct) [PMID 28877994]; JUN (IntAct) [PMID 25609649]; JUP (IntAct) [PMID 28877994]; KCTD3 (IntAct) [PMID 28877994]; KHDRBS1 (IntAct) [PMID 28877994]; KHSRP (IntAct) [PMID 28877994]; KIF5B (IntAct) [PMID 28877994]; KIN (IntAct) [PMID 28877994]; KPNA1 (IntAct) [PMID 28877994]; KPNA3 (IntAct) [PMID 28877994]; KPNB1 (IntAct) [PMID 28877994]; LACTB (IntAct) [PMID 28877994]; LAD1 (IntAct) [PMID 28877994]; LARP1 (IntAct) [PMID 28877994]; LASP1 (IntAct) [PMID 28877994]; LDHA (IntAct) [PMID 28877994]; LDHB (IntAct) [PMID 28877994].
SEC24C interacts with LGALS8 (IntAct) [PMID 28877994]; LGALS9 (BioGRID) [PMID 31995728]; LIMA1 (IntAct) [PMID 28877994]; LIMCH1 (IntAct) [PMID 28877994]; LMNA (IntAct) [PMID 28877994]; LMNB1 (IntAct) [PMID 28877994]; LMO7 (IntAct) [PMID 28877994]; LNPK (BioGRID) [PMID 27716508]; LRPAP1 (IntAct) [PMID 28877994]; LRPPRC (IntAct) [PMID 28877994]; LRRC59 (IntAct) [PMID 28877994]; LRRK2 (IntAct) [PMID 31046837]; LSM11 (IntAct) [PMID 28877994]; LSM14A (IntAct) [PMID 28877994]; LUZP1 (IntAct) [PMID 28877994]; MAGOHB (BioGRID) [PMID 35831314]; MALSU1 (IntAct) [PMID 28877994]; MAP1B (BioGRID) [PMID 35777956]; MAP1LC3B (IntAct) [PMID 20562859]; MAP4 (IntAct) [PMID 28877994]; MAP7D2 (IntAct) [PMID 28877994]; MAPK1 (IntAct) [PMID 28877994]; MAPK14 (IntAct) [PMID 28877994]; MAPT (IntAct/BioGRID) [PMID 35063084, 36634849]; MARCKS (IntAct) [PMID 28877994].
SEC24C interacts with MARCKSL1 (IntAct) [PMID 28877994]; MATR3 (IntAct) [PMID 28877994]; MCM3 (IntAct) [PMID 28877994]; MCM5 (IntAct) [PMID 28877994]; MDH1 (IntAct) [PMID 28877994]; MDH2 (IntAct) [PMID 28877994]; MED15 (BioGRID) [PMID 22939629]; MED4 (IntAct) [PMID 28877994]; MFGE8 (IntAct) [PMID 28877994]; MIA2 (BioGRID) [PMID 21525241]; MIA3 (BioGRID) [PMID 19269366]; MICALL1 (IntAct) [PMID 28877994]; MISP (IntAct) [PMID 28877994]; MOCOS (IntAct) [PMID 28877994]; MOS (IntAct/BioGRID) [PMID 25416956, 31515488]; MOV10 (IntAct/BioGRID) [PMID 22658674, 28877994]; MPRIP (IntAct) [PMID 28877994]; MSI2 (IntAct) [PMID 28877994]; MSN (BioGRID) [PMID 35271311]; MTUS1 (IntAct) [PMID 28877994]; MTUS2 (IntAct) [PMID 28877994]; MVP (IntAct) [PMID 28877994]; MYC (BioGRID) [PMID 29467282, 35013218, 36424410]; MYCN (BioGRID) [PMID 35013218]; MYH9 (IntAct) [PMID 28877994].
SEC24C interacts with MYL12B (IntAct) [PMID 28877994]; MYL6 (IntAct) [PMID 28877994]; MYO18A (IntAct) [PMID 28877994]; MYO1B (IntAct) [PMID 28877994]; MYO1D (IntAct) [PMID 28877994]; MYO6 (IntAct) [PMID 28877994]; MYOF (IntAct) [PMID 28877994]; NACA (IntAct) [PMID 28877994]; NAGK (IntAct) [PMID 28877994]; NAP1L1 (IntAct) [PMID 28877994]; NAPA (IntAct) [PMID 28877994]; NAPG (IntAct) [PMID 28877994]; NCBP1 (IntAct) [PMID 28877994]; NCL (IntAct) [PMID 28877994]; NDE1 (IntAct) [PMID 28877994]; NDUFS1 (BioGRID) [PMID 22939629]; NDUFS2 (IntAct) [PMID 28877994]; NECAP1 (IntAct) [PMID 28877994]; NHERF2 (IntAct) [PMID 28877994]; NOTCH2 (BioGRID) [PMID 22939629]; NPM1 (IntAct) [PMID 28877994]; NR2C2 (BioGRID) [PMID 30463901]; NSF (IntAct) [PMID 28877994]; NT5DC2 (BioGRID) [PMID 35831314]; NTRK1 (BioGRID) [PMID 25921289].
SEC24C interacts with NUDC (IntAct) [PMID 28877994]; NUFIP2 (IntAct) [PMID 28877994]; NUMB (IntAct) [PMID 28877994]; NWD1 (IntAct) [PMID 28877994]; NXF1 (BioGRID) [PMID 22658674]; OAS1 (IntAct) [PMID 28877994]; OAT (IntAct) [PMID 28877994]; OBSL1 (BioGRID) [PMID 24711643]; OCLN (IntAct) [PMID 28877994]; OCRL (IntAct) [PMID 28877994]; OGT (IntAct) [PMID 28877994]; OLA1 (IntAct) [PMID 28877994]; OPTN (BioGRID) [PMID 33545068]; OSBPL8 (IntAct) [PMID 28877994]; OTUD6B (BioGRID) [PMID 22863883]; P4HB (IntAct) [PMID 28877994]; PA2G4 (IntAct) [PMID 28877994]; PABPC1 (IntAct) [PMID 28877994]; PACSIN2 (IntAct) [PMID 28877994]; PAICS (IntAct) [PMID 28877994]; PAK1 (BioGRID) [PMID 35831314]; PALM (IntAct) [PMID 28877994]; PALM2AKAP2 (IntAct) [PMID 28877994]; PALM3 (IntAct) [PMID 28877994]; PALS1 (IntAct) [PMID 28877994].
SEC24C interacts with PARP1 (BioGRID) [PMID 35013556]; PARVA (BioGRID) [PMID 22863883]; PATL1 (IntAct) [PMID 28877994]; PAWR (IntAct) [PMID 28877994]; PBDC1 (BioGRID) [PMID 22863883]; PBXIP1 (IntAct) [PMID 28877994]; PCBP1 (IntAct) [PMID 28877994]; PCBP2 (IntAct) [PMID 28877994]; PCNA (IntAct) [PMID 28877994]; PCYT1A (IntAct) [PMID 28877994]; PDHA1 (IntAct) [PMID 28877994]; PDLIM1 (IntAct) [PMID 28877994]; PDLIM2 (IntAct) [PMID 28877994]; PDP1 (BioGRID) [PMID 35831314]; PGD (IntAct) [PMID 28877994]; PGK1 (IntAct) [PMID 28877994]; PHB2 (IntAct) [PMID 28877994]; PHGDH (IntAct) [PMID 28877994]; PICALM (IntAct/BioGRID) [PMID 22939629, 28877994]; PIGR (BioGRID) [PMID 34638806]; PIH1D1 (BioGRID) [PMID 28515276]; PIK3C2A (IntAct) [PMID 28877994]; PLBD1 (IntAct) [PMID 28877994]; PLEKHA2 (BioGRID) [PMID 19786618]; PLEKHA4 (BioGRID) [PMID 31091453].
SEC24C interacts with PLEKHA7 (IntAct) [PMID 28877994]; PLEKHG3 (IntAct) [PMID 28877994]; PLIN3 (IntAct) [PMID 28877994]; PLS1 (IntAct) [PMID 28877994]; PLS3 (IntAct) [PMID 28877994]; PNN (IntAct) [PMID 28877994]; POLDIP2 (IntAct) [PMID 28877994]; PON2 (IntAct) [PMID 28877994]; POTEE (IntAct) [PMID 28877994]; PPA1 (IntAct) [PMID 28877994]; PPIL3 (BioGRID) [PMID 22939629]; PPL (IntAct) [PMID 28877994]; PPME1 (IntAct) [PMID 28877994]; PPP1CA (IntAct) [PMID 28877994]; PPP1CB (IntAct) [PMID 28877994]; PPP1R12A (IntAct) [PMID 28877994]; PPP1R9B (IntAct) [PMID 28877994]; PPP2CB (IntAct) [PMID 28877994]; PPP2R1A (IntAct) [PMID 28877994]; PRC1 (BioGRID) [PMID 31586073]; PRKACA (IntAct) [PMID 28877994]; PRKAG1 (IntAct) [PMID 28877994]; PRKN (BioGRID) [PMID 35256949, 35509820]; PRMT1 (IntAct/BioGRID) [PMID 28877994, 34728620]; PRMT5 (IntAct) [PMID 28877994].
SEC24C interacts with PROCR (IntAct) [PMID 28877994]; PRPSAP2 (IntAct) [PMID 28877994]; PRRC1 (BioGRID) [PMID 33961781]; PRSS8 (IntAct) [PMID 28877994]; PSMA5 (BioGRID) [PMID 22939629]; PSMC5 (IntAct) [PMID 28877994]; PSMC6 (IntAct) [PMID 28877994]; PSMD1 (BioGRID) [PMID 22939629]; PSMD11 (IntAct) [PMID 28877994]; PSMD13 (IntAct) [PMID 28877994]; PSMD6 (IntAct) [PMID 28877994]; PSMD7 (IntAct) [PMID 28877994]; PTBP1 (IntAct) [PMID 28877994]; PURA (IntAct) [PMID 28877994]; QARS1 (IntAct) [PMID 28877994]; QPRT (IntAct) [PMID 28877994]; RAE1 (IntAct) [PMID 28877994]; RAF1 (IntAct/BioGRID) [PMID 36244648, 37045861]; RAI14 (IntAct) [PMID 28877994]; RALBP1 (IntAct) [PMID 28877994]; RALY (IntAct) [PMID 28877994]; RARS1 (IntAct) [PMID 28877994]; RBBP5 (IntAct) [PMID 28877994]; RBM4 (IntAct) [PMID 28877994]; RCN1 (IntAct) [PMID 28877994].
SEC24C interacts with RDX (IntAct) [PMID 28877994]; RECQL4 (BioGRID) [PMID 29229926]; REPS1 (IntAct) [PMID 28877994]; RFC4 (IntAct) [PMID 28877994]; RIGI (BioGRID) [PMID 32513696]; RMC1 (IntAct/BioGRID) [PMID 33144569]; RNH1 (IntAct) [PMID 28877994]; RP2 (IntAct) [PMID 28877994]; RPL4 (IntAct) [PMID 28877994]; RPL5 (IntAct) [PMID 28877994]; RPL6 (IntAct) [PMID 28877994]; RPLP0 (IntAct) [PMID 28877994]; RPN1 (IntAct) [PMID 28877994]; RPRD1B (IntAct) [PMID 28877994]; RPSA (IntAct) [PMID 28877994]; RRBP1 (IntAct) [PMID 28877994]; RSPRY1 (IntAct) [PMID 28877994]; RTF2 (IntAct) [PMID 28877994]; SAFB (IntAct) [PMID 28877994]; SAR1A (BioGRID) [PMID 35844135]; SAR1B (BioGRID) [PMID 35844135]; SBNO1 (BioGRID) [PMID 22863883]; SCYL1 (BioGRID) [PMID 35271311]; SDC4 (IntAct) [PMID 28877994]; SEC13 (IntAct/BioGRID) [PMID 18692470, 28877994, 30596474].
SEC24C interacts with SEC16A (IntAct/BioGRID) [PMID 26496610, 30596474]; SEC23A (IntAct/BioGRID/HPRD) [PMID 10075675, 18692470, 22939629, 26344197, 28877994, 33961781 and 1 more]; SEC23B (IntAct/BioGRID/HPRD) [PMID 16189514, 22863883, 26344197, 28877994, 30596474, 31515488 and 2 more]; SEC24A (BioGRID) [PMID 22939629, 26344197, 35831314]; SEC24D (BioGRID) [PMID 22939629, 26344197]; SEC31A (IntAct/BioGRID) [PMID 18692470, 27716508]; SEH1L (IntAct) [PMID 28877994]; SEMA7A (IntAct) [PMID 28877994]; SEPHS1 (IntAct) [PMID 28877994]; SEPTIN2 (IntAct) [PMID 28877994]; SEPTIN7 (IntAct) [PMID 28877994]; SERPINB1 (IntAct) [PMID 28877994]; SERPINH1 (IntAct/BioGRID) [PMID 22939629, 28877994]; SET (IntAct) [PMID 28877994]; SETD1A (IntAct) [PMID 28877994]; SF1 (IntAct) [PMID 28877994]; SFPQ (IntAct) [PMID 28877994]; SGF29 (IntAct) [PMID 28877994]; SGTA (IntAct) [PMID 28877994]; SH3GL1 (IntAct) [PMID 28877994]; SH3KBP1 (IntAct/BioGRID) [PMID 26344197, 28877994]; SHKBP1 (IntAct) [PMID 28877994]; SIPA1L3 (IntAct) [PMID 28877994]; SIRT7 (BioGRID) [PMID 22586326]; SLBP (IntAct) [PMID 28877994].
SEC24C interacts with SLC2A1 (IntAct) [PMID 28877994]; SLC2A3 (IntAct) [PMID 28877994]; SLC3A2 (IntAct) [PMID 28877994]; SMN1 (IntAct) [PMID 28877994]; SMN2 (IntAct) [PMID 28877994]; SMPDL3B (IntAct) [PMID 28877994]; SMTN (IntAct) [PMID 28877994]; SNRNP70 (IntAct) [PMID 28877994]; SNRPF (BioGRID) [PMID 22939629]; SNW1 (IntAct) [PMID 28877994]; SNX9 (IntAct) [PMID 28877994]; SORBS1 (IntAct) [PMID 28877994]; SORBS2 (IntAct) [PMID 28877994]; SORBS3 (IntAct) [PMID 28877994]; SORD (IntAct) [PMID 28877994]; SPECC1 (IntAct) [PMID 28877994]; SPECC1L (IntAct) [PMID 28877994]; SPINT1 (IntAct) [PMID 28877994]; SPP1 (BioGRID) [PMID 22779921]; SPTAN1 (IntAct) [PMID 28877994]; SPTBN1 (IntAct) [PMID 28877994]; SQSTM1 (IntAct) [PMID 28877994]; SRA1 (BioGRID) [PMID 33961781]; SRC (IntAct) [PMID 28877994]; SRRM2 (IntAct) [PMID 28877994].
SEC24C interacts with SRRT (IntAct) [PMID 28877994]; SSB (IntAct) [PMID 28877994]; SSR1 (IntAct) [PMID 28877994]; SSRP1 (BioGRID) [PMID 22863883]; STARD10 (IntAct) [PMID 28877994]; STIL (IntAct/BioGRID) [PMID 26638075]; STIP1 (BioGRID) [PMID 33239621]; STOML2 (IntAct) [PMID 28877994]; STON2 (IntAct) [PMID 28877994]; STRAP (IntAct) [PMID 28877994]; STUB1 (IntAct) [PMID 28877994]; STX3 (IntAct) [PMID 28877994]; SUGP1 (IntAct) [PMID 28877994]; SUGT1 (IntAct) [PMID 28877994]; SUPT5H (BioGRID) [PMID 22863883]; SYNCRIP (IntAct) [PMID 28877994]; SYNJ1 (IntAct) [PMID 28877994]; SYNPO (IntAct) [PMID 28877994]; TALDO1 (IntAct) [PMID 28877994]; TARDBP (IntAct) [PMID 28877994]; TBC1D2 (IntAct) [PMID 28877994]; TBC1D4 (IntAct) [PMID 28877994]; TBL1XR1 (IntAct) [PMID 28877994]; TBL2 (IntAct) [PMID 28877994]; TCEA1 (IntAct) [PMID 28877994].
SEC24C interacts with TCOF1 (IntAct) [PMID 28877994]; TFG (IntAct) [PMID 28877994]; TFRC (IntAct) [PMID 28877994]; TGOLN2 (BioGRID) [PMID 35696571]; THG1L (IntAct) [PMID 28877994]; THOC6 (IntAct) [PMID 28877994]; TIMM50 (IntAct) [PMID 28877994]; TJP1 (IntAct) [PMID 28877994]; TJP2 (IntAct) [PMID 28877994]; TJP3 (IntAct) [PMID 28877994]; TMED2 (IntAct) [PMID 20427317]; TMEM43 (IntAct) [PMID 28877994]; TMOD1 (IntAct) [PMID 28877994]; TMOD3 (IntAct) [PMID 28877994]; TMPO (IntAct) [PMID 28877994]; TNKS1BP1 (IntAct) [PMID 28877994]; TNRC6A (IntAct) [PMID 28877994]; TNRC6B (IntAct) [PMID 28877994]; TOM1 (IntAct) [PMID 28877994]; TOMM40 (IntAct) [PMID 28877994]; TP53 (IntAct/BioGRID) [PMID 32807901, 34591612]; TP63 (IntAct/BioGRID) [PMID 20085233]; TPM1 (IntAct) [PMID 28877994]; TRIM28 (IntAct/BioGRID) [PMID 28877994, 29955894]; TRIM67 (BioGRID) [PMID 36215168].
SEC24C interacts with TRIOBP (IntAct) [PMID 28877994]; TUBA1B (IntAct) [PMID 28877994]; TUFM (IntAct) [PMID 28877994]; TWF1 (IntAct) [PMID 28877994]; TWF2 (IntAct) [PMID 28877994]; UACA (IntAct) [PMID 28877994]; UBB (IntAct) [PMID 28877994]; UBQLN2 (BioGRID) [PMID 33277362]; UBXN1 (IntAct) [PMID 28877994]; UNC45A (IntAct/BioGRID) [PMID 28877994, 35831314]; UPF1 (BioGRID) [PMID 35831314]; USE1 (IntAct) [PMID 19369418]; USP5 (IntAct) [PMID 28877994]; USP7 (IntAct) [PMID 28877994]; USP9X (BioGRID) [PMID 22939629]; VCAM1 (IntAct) [PMID 22623428]; VCL (IntAct) [PMID 28877994]; VCP (IntAct) [PMID 28877994]; VIL1 (IntAct) [PMID 28877994]; VPS26A (IntAct) [PMID 28877994]; VPS33A (BioGRID) [PMID 29778605]; VPS37B (IntAct) [PMID 28877994]; VTA1 (IntAct) [PMID 28877994]; WDR1 (IntAct) [PMID 28877994]; WDR18 (IntAct) [PMID 28877994].
SEC24C interacts with WDR5 (IntAct) [PMID 28877994]; WDR77 (IntAct) [PMID 28877994]; WDR82 (IntAct) [PMID 28877994]; WIPF1 (IntAct/BioGRID) [PMID 25416956]; WWOX (BioGRID) [PMID 24550385]; WWP2 (BioGRID) [PMID 31048545]; XPO1 (BioGRID) [PMID 26673895]; XPO7 (BioGRID) [PMID 22863883]; XRCC1 (IntAct) [PMID 28877994]; XRCC5 (IntAct) [PMID 28877994]; XRCC6 (IntAct) [PMID 28877994]; XRN1 (IntAct) [PMID 28877994]; XRN2 (IntAct) [PMID 28877994]; YAP1 (IntAct) [PMID 28877994]; YBX1 (IntAct) [PMID 28877994]; YES1 (IntAct) [PMID 28877994]; YIF1A (BioGRID) [PMID 35271311]; YWHAE (IntAct) [PMID 28877994]; ZBED1 (IntAct) [PMID 28877994]; ZCCHC3 (IntAct) [PMID 28877994]; ZFYVE19 (BioGRID) [PMID 22939629]; ZNF148 (BioGRID) [PMID 35831314]; ZNF703 (IntAct) [PMID 28877994]; ZRANB1 (BioGRID) [PMID 35944360]; ZYX (BioGRID) [PMID 22863883].
SEC24C is in a complex with SAR1A (IntAct) [PMID 14681455, 27413010, 30065114, 35101600, 36594468]; SAR1B (IntAct) [PMID 14681455, 27413010, 30065114, 35101600, 36594468]; SEC13 (IntAct) [PMID 14681455, 27413010, 30065114, 35101600, 36594468]; SEC24A (IntAct) [PMID 14681455, 27413010, 30065114, 35101600, 36594468]; SEC24B (IntAct) [PMID 14681455, 27413010, 30065114, 35101600, 36594468]; SEC24D (IntAct) [PMID 14681455, 27413010, 30065114, 35101600, 36594468]; SEC31A (IntAct) [PMID 14681455, 27413010, 30065114, 35101600, 36594468]; SEC31B (IntAct) [PMID 14681455, 27413010, 30065114, 35101600, 36594468].